Organism: Homo sapiens
Source: DisGeNET, all sources
Class: Congenital Abnormality

Score 0.1 to 0.3 (14):
BRAF EDNRB ENG ITPR1 LMNA KITLG MITF PAX6 PTPN11 RAF1 SNAI2 SOX10 AGGF1 B3GLCT

Disease: Anomalous pulmonary artery
UMLS: C0009681
